Organism: Homo sapiens
Source: Alliance of Genome Resources disease annotations
Evidence codes: IAGP association of genotype and phenotype

Associated genes (1):
- MYH9 (myosin heavy chain 9): implicated, IAGP

Disease: autosomal dominant nonsyndromic deafness 17
An autosomal dominant nonsyndromic deafness that is characterized by postlingual onset with high frequency progressive hearing loss and has material basis in mutation in the MYH9 gene on chromosome 22q12.
Identifier: DOID:0110548
Synonyms: autosomal dominant deafness 17; AUTOSOMAL DOMINANT NONSYNDROMIC HEARING LOSS 17; deafness, autosomal dominant nonsyndromic sensorineural 17; DFNA17; late-onset progressive hereditary hearing impairment due to cochleosaccular degeneration
Parent terms: is a autosomal dominant nonsyndromic deafness; is a MYH-9 related disease
